Organism: Escherichia coli K-12
Source: Gene Ontology annotations
Aspect: biological process
Evidence codes: IEA electronic annotation

Genes annotated directly (2):
- anmK (anhydro-N-acetylmuramic acid kinase): involved in, IEA
- murQ (N-acetylmuramic acid 6-phosphate etherase): involved in, IEA

Further genes annotated to more specific terms (22):
- agaI (putative deaminase AgaI)
- arnA (fused UDP-4-amino-4-deoxy-L-arabinose formyltransferase/UDP-glucuronate dehydrogenase)
- chbG (chitooligosaccharide monodeacetylase ChbG)
- frlA (fructoselysine/psicoselysine transporter)
- frlB (fructoselysine 6-phosphate deglycase)
- frlC (fructoselysine 3-epimerase)
- glmM (phosphoglucosamine mutase)
- glmS (L-glutamine--D-fructose-6-phosphate aminotransferase)
- glmU (fused N-acetylglucosamine-1-phosphate uridyltransferase and glucosamine-1-phosphate acetyltransferase)
- murA (UDP-N-acetylglucosamine 1-carboxyvinyltransferase)
- nagA (N-acetylglucosamine-6-phosphate deacetylase)
- nagB (glucosamine-6-phosphate deaminase)
- nagK (N-acetyl-D-glucosamine kinase)
- nanA (N-acetylneuraminate lyase)
- nanE (putative N-acetylmannosamine-6-phosphate 2-epimerase)
- nanK (N-acetylmannosamine kinase)
- nanM (N-acetylneuraminate mutarotase)
- nanQ (N-acetylneuraminate anomerase)
- nanS (N-acetyl-9-O-acetylneuraminate esterase)
- nanY (2,7-anhydro-N-acetylneuraminate hydratase)
- ydcK (putative acyltransferase YdcK)
- yieK (putative glucosamine-6-phosphate deaminase YieK)

GO term: amino sugar metabolic process
The chemical reactions and pathways involving any amino sugar, sugars containing an amino group in place of a hydroxyl group.
Identifier: GO:0006040
Synonyms: amino sugar metabolism; aminosaccharide metabolic process; aminosaccharide metabolism
Parent terms: is a carbohydrate derivative metabolic process
Child terms with annotated genes: chitin metabolic process (1); D-glucosamine metabolic process (3); N-acetylglucosamine metabolic process (5); UDP-N-acetylglucosamine metabolic process (6); N-acetylmannosamine metabolic process (1); N-acetylneuraminate metabolic process (11); UDP-N-acetylgalactosamine metabolic process (1); fructosamine metabolic process (1); amino sugar catabolic process (14); amino sugar biosynthetic process (8)
